CTCF THYMUS MM9
Mus musculus (genes given as human orthologs), ChEA3, ENCODE ChIP-seq library

Content: genes bound by the factor in one ENCODE ChIP-seq experiment

Putative targets (1762):
AAGAB, AAMP, ABCB4, ABCC9, ABCD4, ABCE1, ABCG1, ABHD2, ABHD6, ABL2, ABLIM3, ABRAXAS2, ABTB1, ACADSB, ACAT1, ACBD3, ACCS, ACKR3, ACKR5, ACOT2, ACOT9, ACP2, ACSL3, ACTL6B, ACYP2,
ADAM10, ADAM17, ADAMTS3, ADAP2, ADARB2, ADAT1, ADCK5, ADD1, ADD2, ADH5, ADORA2B, AFAP1, AFAP1L2, AFG3L2, AFMID, AGGF1, AGL, AGO3, AIF1, AIP, AK7, AKAP5, AKIRIN1, AKNA, AKR1A1,
ALDH7A1, ALG1, ALG10B, ALG6, AMBRA1, AMMECR1, ANAPC11, ANGPTL2, ANKRD40, ANKRD46, ANO6, ANPEP, AP1G2, AP1S2, AP3B1, AP3M1, AP3M2, AP4M1, AP5M1, AP5Z1, APBB3, APEX1, APH1A, APIP, APRT,
AQR, ARAP1, ARCN1, ARF1, ARFGAP1, ARFGEF2, ARFIP2, ARFRP1, ARG2, ARGLU1, ARHGAP28, ARHGAP30, ARHGAP35, ARHGAP9, ARL15, ARL16, ARL4D, ARMC5, ARMC8, ARPC5, ARPP19, ARSJ, ASB10, ASB13, ASB3,
ASPRV1, ASXL2, ATAD2B, ATAD5, ATF6, ATF6B, ATF7IP, ATF7IP2, ATG4B, ATG7, ATG9A, ATL1, ATP10A, ATP2A2, ATP5F1C, ATP5IF1, ATP5MC3, ATP5PO, ATP6V1B1, ATP8A1, ATP9B, ATPAF2, ATR, ATRAID, ATRIP,
ATXN7L3B, AURKB, AXIN1, B3GAT3, B3GLCT, B3GNT2, B4GALNT1, B4GALT3, BABAM1, BAG4, BAG5, BAK1, BAZ1A, BBIP1, BBOF1, BBS12, BCAM, BCAS2, BCDIN3D, BCKDK, BCL7A, BEND5, BEND6, BFAR, BICDL2,
BIN1, BIRC5, BIVM, BLOC1S5, BNIP1, BOLA3, BORA, BRAP, BRD7, BSND, BSPRY, BTBD1, BTC, BUB1B, BUB3, C1QTNF2, C1RL, C2CD4B, CAAP1, CAB39, CABIN1, CAD, CALB2, CALHM2, CALML4,
CALR3, CALY, CAMK2N2, CAMSAP2, CANT1, CAPN11, CAPN12, CASTOR1, CASTOR2, CAVIN4, CBLB, CBX1, CBY1, CCAR1, CCBE1, CCDC112, CCDC12, CCDC125, CCDC13, CCDC134, CCDC14, CCDC157, CCDC177, CCDC24, CCDC25,
CCDC30, CCDC32, CCDC69, CCDC73, CCDC74A, CCDC81, CCDC87, CCDC90B, CCL25, CCN2, CCNB2, CCNC, CCNG1, CCNL2, CCNQP1, CCPG1, CCS, CCSER1, CCT2, CCT6B, CCZ1, CD79A, CDAN1, CDC20, CDC23,
CDC42, CDC42SE2, CDC5L, CDK10, CDKAL1, CDKL5, CDKN3, CDR2, CDYL2, CEACAM19, CEBPA, CELF5, CENPH, CENPI, CEP192, CEP250, CEP95, CEP97, CEPT1, CERK, CFAP20, CFL1, CGAS, CHAF1B, CHCHD4,
CHCHD5, CHD1L, CHD9, CHERP, CHMP1B, CHPF, CHRND, CHST12, CHUK, CIAO1, CIAPIN1, CIMAP1C, CIZ1, CKS2, CLASRP, CLCC1, CLCN3, CLCNKA, CLDN12, CLDN25, CLDN9, CLEC16A, CLN5, CLPTM1L, CLRN1,
CLSTN3, CLU, CLYBL, CMC1, CMTM6, CMTM8, CMTR1, CNIH4, CNKSR1, CNNM1, CNOT10, CNOT6L, CNTNAP3, CNTRL, CNTROB, COA5, COL1A2, COL6A3, COL6A5, COMMD1, COMMD8, COPB1, COQ2, COQ8A, COX17,
COX6B1, COX8C, CPNE1, CPQ, CPSF3, CPSF6, CPSF7, CR2, CREB1, CREBL2, CRISPLD2, CRYBB2, CRYL1, CRYZ, CSDE1, CSRP1, CSRP2, CST7, CTNNB1, CTNS, CTSC, CTSD, CTU2, CUEDC1, CUEDC2,
CWH43, CXCL10, CXCL11, CYB5R1, CYBRD1, CYTH2, CYTH3, DAAM1, DAGLB, DAND5, DAP, DARS1, DBT, DCAF4, DCLRE1B, DCP1A, DCP2, DCTN6, DCUN1D5, DDAH1, DDHD2, DDX18, DDX21, DDX27, DDX42,
DDX51, DDX55, DEGS1, DENND10, DENND2D, DENND6A, DFFA, DGAT1, DGAT2, DGCR6, DGKG, DHFR, DHRS4, DHRS7, DHX9, DIP2C, DIPK1B, DIRAS2, DIS3L2, DIXDC1, DLD, DLST, DMAC2L, DNAAF4, DNAJB6,
DNAJC1, DNAJC14, DNAJC5, DNLZ, DNTTIP1, DNTTIP2, DOCK10, DOCK6, DOCK9, DOLK, DPF3, DPH1, DPH7, DPY19L3, DPYS, DRAM2, DRC11, DTD1, DTYMK, DUSP18, DUSP5, DVL1, DYM, DYNC1H1, DYNC1LI2,
DYNC2I1, DYNLT2B, DYNLT3, EAF1, EBF3, ECE1, ECHDC3, EDC3, EEF2K, EEFSEC, EFHC1, EFHD2, EFR3A, EFR3B, EFTUD2, EHD2, EHHADH, EI24, EID2B, EIF3A, EIF3B, EIF3I, EIF3L, EIF4A1, EIF4B,
EIF4E2, EIF4G1, EIF4G3, EIF5B, ELAC1, ELMO1, ELMOD2, ELOVL6, ELOVL7, ELP3, ELP6, EMC10, EMC7, EME2, EMG1, EML5, EML6, ENC1, ENDOV, ENG, ENHO, ENKD1, ENPP5, ENTPD4, ENTPD5,
ENTPD6, ENY2, EP300, EP400, EPHB4, EPHX3, EPN2, EPN3, ERAL1, ERCC6L, ERMP1, ESD, ESRP2, ESS2, ESYT2, ETAA1, ETFA, ETV3, EWSR1, EXOC1, EXOC6B, EXOSC1, EXOSC8, EXT1, EXT2,
EXTL3, EZH1, EZR, FAHD1, FAIM, FAIM2, FAM114A1, FAM114A2, FAM133B, FAM156A, FAM163A, FAM163B, FAM168B, FAM174A, FAM229B, FAM78A, FAM81A, FAM89A, FAN1, FANCF, FARP1, FASN, FASTK, FBN2, FBXL17,
FBXL18, FBXL8, FBXO25, FBXO28, FBXO4, FBXO47, FBXW9, FCER1G, FCHO1, FECH, FGD6, FGF17, FGFR1, FHIP2A, FHL2, FKBP15, FKBP1A, FLII, FLNB, FLOT2, FLVCR1, FMNL1, FN3K, FNBP1, FNDC8,
FOCAD, FOXD1, FOXO1, FOXRED2, FRS2, FUNDC1, FUNDC2, FYTTD1, G2E3, GAA, GAL, GALC, GALNT4, GAMT, GAR1, GARS1, GAS2L3, GATAD1, GATC, GATD1, GBA2, GCDH, GCFC2, GDA, GDAP2,
GDI2, GDPD4, GEMIN2, GFM2, GGA2, GGCT, GHDC, GHSR, GID4, GIGYF2, GIMAP8, GIT2, GLB1L, GLE1, GLO1, GLOD4, GLRX3, GM2A, GMPPA, GNA14, GNAI3, GNAZ, GNB1L, GNL3, GNL3L,
GNPAT, GNPDA2, GNPTG, GORASP2, GPATCH2L, GPATCH4, GPKOW, GPN2, GPN3, GPR107, GPR137, GPR156, GPR68, GPSM2, GPT2, GRAMD1A, GRK4, GRK5, GRSF1, GSG1L, GSK3A, GSN, GSTCD, GSTZ1, GTF2A1L,
GTF2E1, GTF2E2, GTF2H2, GTF3A, GTF3C2, GTPBP6, GTSE1, GUF1, GUSB, GYS1, H1-2, H1-3, H1-4, H1-9P, H2AC21, HARS1, HAUS1, HCFC1R1, HCFC2, HCN3, HDAC5, HDGF, HEG1, HEXB, HGSNAT,
HIBCH, HIC2, HIF1A, HIGD2A, HM13, HMOX2, HNRNPL, HOMER3, HOOK3, HOPX, HOXA1, HOXA3, HPCAL1, HPS6, HSBP1, HSD3B7, HSDL2, HSPA12B, HSPE1, HTR5BP, HTR7, HUWE1, HYCC1, IBTK, ICMT,
IDH2, IDS, IFT122, IFT38, IHH, IK, IKBKB, IKBKG, IKZF3, IL6ST, IL9R, ILDR1, IMMT, IMPACT, INKA1, INKA2, INO80B, INPP5A, INTS10, INTS11, INTS13, IP6K1, IPO7, IPO8, IPO9,
IPPK, IQCF3, IRAG2, IRAK1, IRAK2, IRAK4, IRF2BPL, IRF7, ISL1, IST1, ITGA11, ITGB1BP1, ITPR1, ITPR3, JMJD6, JMJD7, JOSD1, KANK2, KAT2B, KAT8, KATNAL1, KATNB1, KBTBD2, KCNA3, KCNE1,
KCNJ11, KCNK13, KCNK5, KCNK6, KCNQ1, KCTD18, KCTD2, KCTD6, KDELR3, KDM5A, KDSR, KIF16B, KIF18A, KIF20A, KIF22, KIF4A, KISS1R, KIZ, KLC1, KLF2, KLHL12, KLHL21, KLHL36, KRT17, KRT77,
KSR1, KXD1, L3MBTL2, LAMTOR1, LARP7, LAT, LCA5L, LCLAT1, LCMT1, LEPROT, LGALS1, LHFPL2, LHFPL5, LIG3, LIM2, LIMS1, LIPA, LLGL1, LLGL2, LLPH, LMBR1L, LMBRD1, LMLN, LMNA, LMTK3,
LNX2, LPAR3, LPCAT2, LPIN1, LRFN4, LRIG3, LRRC34, LRRC47, LRRC49, LRRK1, LRWD1, LSM10, LSM12, LTA4H, LTV1, LUC7L2, LXN, LY6K, LYPD1, LYPLA1, LYRM9, LYSET, LYSMD4, LZTFL1, MACROD1,
MAK, MALT1, MAN1A2, MAN1C1, MAN2A2, MAN2B2, MAP1A, MAP1LC3A, MAP2K4, MAP4K3, MAP4K5, MAP7D2, MAP9, MAPK1, MAPK8, MAPK8IP3, MAPKAPK3, MAPRE1, MARK3, MARS1, MARS2, MASP1, MAU2, MCC, MCL1,
MCM10, MDM2, MDP1, ME2, ME3, MEAF6, MED12L, MED21, MED7, MED9, MEF2D, MEN1, METTL16, METTL5, METTL9, MFAP3, MFGE8, MFHAS1, MFN1, MFSD6, MIB1, MIB2, MICAL2, MICAL3, MICOS10,
MIEN1, MIER2, MIMS1, MIPEP, MIR200B, MIR24-2, MIR3065, MIR675, MIR718, MITF, MLH3, MLKL, MLXIPL, MLYCD, MMADHC, MND1, MOB2, MOB3B, MOB3C, MOCS1, MOGS, MOK, MON2, MORC1, MORN2,
MPC2, MPG, MPHOSPH6, MPST, MRAP2, MREG, MRI1, MRM3, MRPL23, MRPL28, MRPL36, MRPL37, MRPL39, MRPL41, MRPL45, MRPL52, MRPL57, MRPL58, MRPL9, MRPS16, MRPS2, MRPS28, MRPS34, MRPS35, MRS2,
MSN, MST1R, MSTO1, MSX2, MTA2, MTCH2, MTERF4, MTF2, MTFR1L, MTG1, MTHFD1, MTHFD1L, MTMR3, MTO1, MTOR, MTPN, MTUS1, MUL1, MXRA7, MYADML2, MYCBP, MYEF2, MYO9B, MYSM1, NAA20,
NAA25, NAA40, NAA50, NACC1, NADK2, NAE1, NAF1, NAGK, NANOS1, NAP1L1, NAP1L4, NAPB, NARS2, NBN, NCOA3, NCOA5, NCSTN, NDE1, NDEL1, NDFIP1, NDOR1, NDRG3, NDUFA3, NDUFA5, NDUFA7,
NDUFAF4, NDUFAF5, NDUFAF7, NDUFB9, NDUFS7, NDUFV3, NEDD1, NEK1, NEK11, NEK3, NEK4, NELFCD, NELFE, NET1, NEU1, NFE2, NFU1, NFX1, NGEF, NIFK, NINJ1, NIPAL4, NIPSNAP1, NKD2, NKIRAS1,
NKTR, NLE1, NLRC3, NMB, NME2, NMRAL1, NNAT, NOC4L, NOL11, NOL7, NOM1, NOMO1, NOP10, NOTCH1, NQO1, NR1I3, NR2C2AP, NR4A1, NRDE2, NRF1, NRM, NSA2, NSG1, NSMCE1, NSMCE3,
NSMCE4A, NSRP1, NT5C3A, NTF4, NTHL1, NUBPL, NUCB1, NUCLEOLIN, NUDC, NUDT16, NUDT16L1, NUDT17, NUDT4, NUMB, NUP155, NUP42, NUP43, NUP88, NXF1, NXT1, ODAD4, ODC1, OGDH, OLA1, OLFML2B,
OS9, OSBPL11, OSBPL9, OSCP1, OSGIN2, OTUD5, OTUD6B, OXCT1, OXLD1, OXNAD1, P2RX5, P2RY1, P4HA1, PACS1, PACSIN2, PAK4, PALD1, PALM, PALMD, PAM16, PANK4, PAPOLA, PAQR3, PAQR5, PARD3,
PARK7, PARP2, PARP4, PAX8, PBDC1, PBRM1, PBXIP1, PCCA, PCDH19, PCDHGA6, PCED1A, PCF11, PCGF3, PCGF6, PCNP, PCNT, PCNX3, PCNX4, PCOLCE2, PCP4, PCSK7, PCYOX1L, PDCD11, PDCD6, PDE4C,
PDF, PDGFRB, PDIA3, PDLIM5, PDP2, PDSS2, PDZD9, PECR, PEX13, PFAS, PFDN2, PFN3, PGAM5, PGAP1, PGGHG, PGRMC2, PHACTR2, PHAX, PHC2, PHETA2, PHF6, PHF7, PHLDB3, PHOX2A, PHYH,
PHYHIP, PIAS1, PIAS3, PIGK, PIGM, PIGN, PIGQ, PIGW, PIGX, PIH1D1, PIK3AP1, PIK3IP1, PIK3R4, PIKFYVE, PINK1, PIP4K2C, PIP5K1A, PIR, PITHD1, PITPNA, PIWIL2, PKD2L2, PKMYT1, PKN2, PLA2G12A,
PLA2G2C, PLCG2, PLCXD2, PLEKHJ1, PLEKHM3, PLGRKT, PLIN2, PLOD1, PLPBP, PLPP1, PLPP5, PMAIP1, PMPCA, PMPCB, PNN, PNPLA3, POFUT2, POLA2, POLG2, POLI, POLR1E, POLR1F, POLR2B, POLR2C, POLR2M,
POLR3GL, POLR3H, POM121, POU5F2, PPA1, PPA2, PPARGC1B, PPCDC, PPFIA1, PPFIBP1, PPHLN1, PPIB, PPIG, PPIL1, PPM1F, PPM1H, PPP1R15A, PPP1R1B, PPP1R3F, PPP2R5D, PPP6C, PPRC1, PPT1, PRDM1, PRDX4,
PREB, PRKAG1, PRKAG3, PRKAR2B, PRKCI, PRKD2, PRKN, PROX2, PRP4K, PRPF19, PRPF8, PRPH2, PRR16, PRRX2, PRSS41, PRSS50, PSAT1, PSMA1, PSMB6, PSMB9, PSMD5, PSME1, PSME4, PSMG3, PSPH,
PTAR1, PTCD1, PTDSS2, PTGER1, PTGIS, PTGR3, PTOV1, PTPN1, PTPN18, PTPN3, PTPN9, PTPRVP, PTTG1, PUS1, PUS7, PVR, PVT1, PWWP2A, PYGB, PYGM, PYROXD1, QRSL1, QTGAL, R3HCC1, R3HCC1L,
RAB14, RAB24, RAB29, RAB3GAP1, RAB3GAP2, RAB5A, RAB6A, RABL6, RACGAP1, RAD1, RAD50, RAD54B, RAF1, RALA, RALB, RAN, RANGAP1, RAP2B, RB1, RBAK, RBFA, RBFOX2, RBM12, RBM14, RBM15,
RBM18, RBM22, RBM26, RBM34, RBM45, RBM4B, RBM6, RBMX2, RBMXL2, RBP7, RBSN, RCAN3, RCC1, RCN1, RCN2, RDH14, RECQL4, REEP4, REPS2, RERG, RETREG2, REXO2, RFC2, RFESD, RFXAP,
RGCC, RHBDD1, RHBDD2, RING1, RMI2, RNASEH2B, RNASEH2C, RNF14, RNF141, RNF144A, RNF166, RNF182, RNF216, RNF41, ROMO1, ROR1, ROR2, RPAP3, RPL10A, RPL13, RPL14, RPL27, RPL28, RPL30, RPL36,
RPL36AL, RPL5, RPN1, RPP14, RPP30, RPP38, RPS13, RPS15, RPS27L, RPS29, RPS3, RPS8, RPTOR, RRAGC, RRAS2, RRM1, RRP15, RSL1D1, RSPH1, RTCA, RTN4IP1, RUNDC1, RWDD3, S100A6, SAMD8,
SAMM50, SAP18, SARM1, SARNP, SAT2, SAV1, SBDS, SC5D, SCAF1, SCAMP3, SCAP, SCARA5, SCG2, SCO1, SCPEP1, SCRIB, SCRN2, SCTR, SCUBE1, SCYL2, SCYL3, SDAD1, SDF2, SDHAF2, SDHAF3,
SDHD, SEC13, SEC22C, SEC23A, SEC23B, SEC23IP, SEC24A, SEC24B, SEC24C, SELENOK, SELENOM, SELENOS, SEMA6C, SEPSECS, SEPTIN1, SEPTIN10, SEPTIN6, SEPTIN7, SERINC1, SERINC3, SERPINI1, SETD1B, SETD6, SF3B1, SFT2D2,
SFXN1, SFXN3, SFXN5, SH2B3, SH2D7, SH3BGR, SH3BGRL2, SH3BGRL3, SH3KBP1, SH3YL1, SHQ1, SHROOM1, SIAH3, SIDT2, SIKE1, SIPA1, SIRAL2, SIRT3, SIX1, SKP2, SLAIN1, SLAIN2, SLC10A3, SLC11A2, SLC15A4,
SLC1A5, SLC22A2, SLC22A4, SLC25A1, SLC25A11, SLC25A25, SLC25A31, SLC25A33, SLC25A38, SLC25A40, SLC25A42, SLC2A6, SLC30A6, SLC30A9, SLC31A2, SLC35A5, SLC35E4, SLC35H1, SLC36A4, SLC38A10, SLC38A12, SLC39A7, SLC3A2, SLC44A2, SLC45A1,
SLC46A3, SLC4A2, SLC52A3, SLC5A1, SLC5A8, SLC61A1, SLC6A19, SLC6A7, SLC71A1, SLC7A1, SLC7A6, SLC9A1, SLC9A7, SLC9A8, SLFNL1, SLIRP, SMAD1, SMC1A, SMC6, SMG5, SMIM11, SMIM15, SMPD2, SMPD4, SMTN,
SMYD2, SMYD3, SMYD4, SMYD5, SNAPC2, SNAPC5, SNHG3, SNHG4, SNHG6, SNHG9, SNN, SNORA44, SNRNP200, SNRPD1, SNRPF, SNU13, SNX1, SNX12, SNX13, SNX15, SNX16, SNX27, SNX3, SNX33, SNX5,
SOD1, SORBS1, SOX4, SOX7, SOX9, SP9, SPATA13, SPATA6, SPATS1, SPC25, SPECC1, SPOPL, SPRYD4, SPSB3, SPSB4, SPTLC2, SRA1, SREBF1, SRP14, SRP68, SRRM1, SSBP2, SSR2, ST3GAL3, ST7,
STARD6, STIP1, STK16, STK3, STK32B, STK32C, STK38, STOML2, STRAP, STX12, STX2, STX7, SUCLA2, SUGT1, SUSD5, SUV39H1, SYBU, SYN3, SYNJ2BP, SYNPO, SYT12, TAB1, TACC2, TACO1, TADA3,
TAF11, TAF15, TAF1C, TAF1D, TAF3, TAF5, TAF8, TAFAZZIN, TALDO1, TAOK2, TAP2, TARS2, TATDN1, TBC1D15, TBC1D2, TBC1D22B, TBC1D31, TBC1D7, TBCC, TBK1, TBPL1, TBX3, TCAM1P, TCEA1, TCEANC,
TCHP, TDP2, TDRD12, TERF1, TET3, TEX10, TFEB, TFG, TFRC, THADA, THAP1, THAP3, THEMIS2, THOC1, THOC2, THOC3, THPO, THRAP3, THUMPD3, THYN1, TICAM2, TIFA, TIMM13, TIMM44, TIMM50,
TIMM8B, TIMP2, TIPE1, TIPRL, TLE2, TM7SF3, TMA7, TMBIM4, TMC7, TMCO1, TMED2, TMED8, TMEM109, TMEM123, TMEM132E, TMEM135, TMEM14A, TMEM14C, TMEM154, TMEM161A, TMEM161B, TMEM165, TMEM169, TMEM175, TMEM177,
TMEM183A, TMEM184B, TMEM191C, TMEM198, TMEM200A, TMEM222, TMEM230, TMEM231, TMEM243, TMEM33, TMEM44, TMEM45A, TMEM63C, TMEM79, TMEM80, TMEM9B, TMOD1, TMTC1, TNF, TNFAIP8, TNFRSF21, TNFSF9, TNKS2, TNPO1, TOGARAM1,
TOMM70, TOP1, TOPAZ1, TOR1B, TPPP, TRAF4, TRIM25, TRIM26, TRIP11, TRMT1L, TRMT2A, TRMT5, TRMT6, TRNAU1AP, TRO, TROAP, TRPA1, TRPC4AP, TRPC7, TRPM7, TSEN2, TSPAN3, TSPYL1, TSPYL3, TSPYL5,
TSR3, TSTD1, TSTD3P, TTBK2, TTC12, TTC17, TTC3, TTC5, TTC7A, TTF1, TTLL1, TTLL4, TTLL5, TTYH1, TUBB1, TUBG2, TUBGCP4, TUBGCP5, TUBGCP6, TVP23B, TXN2, TXNDC15, TXNDC5, TXNL4A, U2AF1,
U2AF1L4, U2SURP, UBA1, UBA52, UBAP2, UBE2G2, UBE2I, UBE2L3, UBE2T, UBE2W, UBE2Z, UBE3D, UBL3, UBL5, UBR1, UBR7, UBXN10, UBXN11, UBXN4, UNC13A, UQCC5, UQCRB, UQCRC1, UQCRFS1, USO1,
USP10, USP18, USP2, USP20, USP33, USP42, USPL1, UST, UTP15, UTP4, VARS1, VBP1, VCF1, VCPKMT, VKORC1, VOPP1, VPS33B, VPS37C, VPS72, VSTM2A, VWF, WDFY3, WDR25, WDR35, WDR41,
WDR45B, WDR55, WDR73, WDR75, WDR93, WFDC12, WIPF2, WNK2, WWP2, XKR8, XPC, XPNPEP1, XRCC6, XRN2, XTBD1, XYLT2, YARS2, YDJC, YIPF1, YLPM1, YPEL2, YTHDF2, YWHAE, ZBTB33, ZBTB49,
ZC3H11A, ZC3H12D, ZC3H7A, ZCCHC10, ZCCHC18, ZCCHC4, ZCCHC7, ZCCHC8, ZCCHC9, ZCRB1, ZDHHC17, ZDHHC24, ZDHHC4, ZDHHC9, ZFAND2A, ZFAND4, ZFAND5, ZFC3H1, ZFP14, ZFP28, ZFP36L2, ZFPM1, ZKSCAN3, ZMYND8, ZNF148,
ZNF18, ZNF292, ZNF483, ZNF638, ZNHIT6, ZP2, ZSCAN20, ZSCAN22, ZSWIM2, ZUP1, ZYG11A, ZZEF1
